Gene list: hepoxilin biosynthetic process
Species: Homo sapiens
Database: Harmonizome dataset GO Biological Process Annotations 2025
Description: The chemical reactions and pathways resulting in the formation of hepoxilins, a class of bioactive icosanoids with roles in the regulation of cell physiology. (Gene Ontology, GO_0051122)
Link: http://amigo.geneontology.org/amigo/term/GO:0051122
Set type: biological process
Association: gene-biological process associations from curated gene annotations
Measurement: association by literature curation

Genes (8):
ALOX12, ALOX12B, ALOX15, ALOX15B, ALOXE3, GSTM1, GSTM2, GSTP1
